PMC6566801 F2
Homo sapiens, Enrichr library PFOCR Pathways 2023

Study: PMC6566801
Set type: genes read from a pathway figure of a published paper
Resource: https://pfocr.wikipathways.org/

Genes (11):
- CGAS (cyclic GMP-AMP synthase)
- IFNA1 (interferon alpha 1)
- IL18 (interleukin 18)
- IL1B (interleukin 1 beta)
- IL6 (interleukin 6)
- IRF1 (interferon regulatory factor 1)
- NLRP3 (NLR family pyrin domain containing 3)
- OPA1 (OPA1 mitochondrial dynamin like GTPase)
- PINK1 (PTEN induced kinase 1)
- TBK1 (TANK binding kinase 1)
- TLR9 (toll like receptor 9)
